Organism: Homo sapiens
Source: ChEA3 tissue library, liver
Content: genes co-expressed with the factor in samples of this tissue

Co-expressed genes (300):
MEX3C, TRPC1, ADAM10, POLI, DYNC1LI2, SEC31A, CDC50A, RASA1, ENTPD4, TTC3, RAB3GAP1, ANKRD50, ZNF354C, DPY19L3, ZNF93, LAMC1, ZNF532, ARMCX2, ADAM17, PPP4R1, G3BP2, COG6, WDFY1, DNAJC10, PPP2R3A,
EXOC1, USP25, CAPN2, COPB1, SLC25A36, DESI2, PRRC1, KDM5B, USP53, BMPR2, UBA6, ARCN1, RRM2B, ZNF229, GLG1, CUL4B, SLK, ZNF677, RALGAPB, EDA2R, GJA1, MTMR9, ZNF827, RBPJ, NPHP3,
CKAP4, TNFRSF10B, ZNF667, P3H3, MANBA, TMEM87B, CDV3, ARSJ, GALNT7, SLC9A6, PAM, FBLIM1, COL4A5, MAP3K7, CLIC4, CACNA2D1, MAML2, ZC3H7A, CAMSAP2, SMURF2, APAF1, MYEF2, ZNF841, ZNF160, NFE2L3,
SPART, CCNJ, GLS, EXOC6B, DNAAF9, NCKAP1, FSTL1, APBB1, PRPF39, MYSM1, RAB23, DYNC1I2, ZNF286A, RAI14, SNTB2, GOLGA3, ADAM9, ZNF84, FAM114A1, ARL10, LAMB1, COPB2, SF3B1, USP46, ARFGEF1,
EPHA4, FKBP10, ANKIB1, MAGED1, PCDHGB7, C8orf48, ZDHHC7, POGLUT3, ZNF304, UBE2Q2, SOS1, CEP170, PFN2, ARHGAP21, ZNF737, SGTB, YEATS2, RBMS1, MIB1, ARHGEF10, RYK, SUPT20H, TSPYL5, POLR2B, ALCAM,
PLEKHA8, STX12, HOOK3, SMIM17, ZMAT3, CALU, MARCKS, MXRA7, NACAD, APPL1, MFGE8, STK39, LRCH2, ECE1, TCEAL9, RP11-382A20.3, HYCC1, SAMTOR, TRPC4, PIK3C2A, MPZL1, ZNF607, FAR1, MYO5A, PGM3,
WDFY3, CSRNP2, POPDC1, TRAM2, DNAJC13, DDHD2, HERC4, SCRN1, DOCK1, MB21D2, SMG6, WSB1, UBTD2, RBMS2, KIF5B, ATP8B2, TNPO1, ZNF135, MORF4L1, ZNF518B, GUCA1A, SUCO, ANKRD13A, TPM4, PLAT,
PPP4R1L, ZDBF2, DZIP3, LHFPL2, DDX50, TP53BP1, EFEMP2, AKAP11, POFUT2, IGF2BP2, PRKD3, ZDHHC13, LATS2, WDR47, SEPTIN2, CAND1, NSMAF, GTF2IP4, TRIO, UHRF2, ZNF134, LAYN, ZFYVE9, ELOVL4, SMARCA1,
TMEM263, KPNA4, NEK7, COL5A2, EFNB2, FKTN, WDR11, KLHL7, ITGAV, FOXJ3, ZNF432, TNFRSF10D, GPR161, SACS, COL4A6, GSK3B, SRPX2, DBN1, SAMD8, ZNF449, SECISBP2L, GNAI3, LRRC41, POFUT4, ACTR8,
MAP4K5, FKBP14, SYNJ2, HOMER1, ARHGAP31, AKAP10, SCAF8, SP3, ZNF614, GNG12, THBS1, MAP1B, TUT4, OCRL, SLC7A11, FLNB, GPR176, SLC4A7, ZNF470, ZNF354A, SLFN12, FN1, MYO9A, PDCD6IP, PJA2,
DMTF1, AP1G1, ZSCAN12, FZD7, SGIP1, SLC9D1, GPX8, ADAMTS6, MINAR1, GPBP1, NAV1, PCDHGA11, KIAA0753, BBX, EPB41L3, LUZP1, KLHL9, PRKCI, EXD2, ZNF711, KLC1, MFN1, SPAG9, ZNF625, USO1,
ERMP1, DHX32, LEMD3, IFNE, HSPA13, MINDY2, ZNF502, IKBIP, CRYBG3, CEP290, SLIT2, ADD1, NRAS, ZNF225, COG5, OXSR1, RABGAP1, RBFOX2, PTTG1IP, FAM219A, ZNF204P, EVC2, EPG5, PTPN14, RPSAP52

Transcription factor: ZFP28 (ZFP28 zinc finger protein)
